Organism: Homo sapiens
Source: Enrichr library Rummagene signatures
Set type: gene sets mined from supplementary tables of open-access papers
Resource: https://rummagene.com/

Labelled down (17):
- SERPINF1 (serpin family F member 1)
- ELANE (elastase, neutrophil expressed)
- CTSL (cathepsin L)
- ECHDC2 (enoyl-CoA hydratase domain containing 2)
- IDH1 (isocitrate dehydrogenase (NADP(+)) 1)
- SULF2 (sulfatase 2)
- COL28A1 (collagen type XXVIII alpha 1 chain)
- ADAMTS2 (ADAM metallopeptidase with thrombospondin type 1 motif 2)
- ELN (elastin)
- CHRDL1 (chordin like 1)
- COL5A1 (collagen type V alpha 1 chain)
- COL8A1 (collagen type VIII alpha 1 chain)
- ADH4 (alcohol dehydrogenase 4 (class II), pi polypeptide)
- SERPINE1 (serpin family E member 1)
- THEM4 (thioesterase superfamily member 4)
- PID1 (phosphotyrosine interaction domain containing 1)
- CTSV (cathepsin V)

Gene set: PMC9538974-JCB 202111137 TableS3.xlsx-AD16 EX527 Down Genes GO BP-Unnamed 41
Study: PMC9538974
